Organism: Homo sapiens
Source: Probes & Drugs

Targets (19):
- GABRA1 (gamma-aminobutyric acid type A receptor subunit alpha1): biochemical pActivity 7.47
- GABRA2 (gamma-aminobutyric acid type A receptor subunit alpha2): positive allosteric modulator; drug target
- GABRA3 (gamma-aminobutyric acid type A receptor subunit alpha3): positive allosteric modulator; drug target
- GABRA4 (gamma-aminobutyric acid type A receptor subunit alpha4): positive allosteric modulator; drug target
- GABRA5 (gamma-aminobutyric acid type A receptor subunit alpha5): positive allosteric modulator; drug target
- GABRA6 (gamma-aminobutyric acid type A receptor subunit alpha6): positive allosteric modulator; drug target
- GABRB1 (gamma-aminobutyric acid type A receptor subunit beta1): positive allosteric modulator; drug target
- GABRB2 (gamma-aminobutyric acid type A receptor subunit beta2): positive allosteric modulator; drug target
- GABRB3 (gamma-aminobutyric acid type A receptor subunit beta3): positive allosteric modulator; drug target
- GABRD (gamma-aminobutyric acid type A receptor subunit delta): positive allosteric modulator; drug target
- GABRE (gamma-aminobutyric acid type A receptor subunit epsilon): positive allosteric modulator; drug target
- GABRG1 (gamma-aminobutyric acid type A receptor subunit gamma1): positive allosteric modulator; drug target
- GABRG2 (gamma-aminobutyric acid type A receptor subunit gamma2): positive allosteric modulator; drug target
- GABRG3 (gamma-aminobutyric acid type A receptor subunit gamma3): positive allosteric modulator; drug target
- GABRP (gamma-aminobutyric acid type A receptor subunit pi): positive allosteric modulator; drug target
- GABRQ (gamma-aminobutyric acid type A receptor subunit theta): positive allosteric modulator; drug target
- OPRK1 (opioid receptor kappa 1): biochemical pActivity 4.7
- PDE4D (phosphodiesterase 4D): biochemical pActivity 5.0
- TSPO (translocator protein): agonist

Compound: ESTAZOLAM
